Structure: whole organism (part 7 of 26)
Species: Danio rerio
Database: Alliance of Genome Resources curated wild-type expression
Description: Anatomical structure that is an individual member of Danio rerio.
Identifier: ZFA:0001094
Synonyms: multi-cellular organism
Parent terms: is a anatomical structure
Child terms with annotated genes: male organism (1486); female organism (1711); compound organ (8916); embryonic structure (3546); organism subdivision (6641); anatomical system (9646); portion of organism substance (351); cell (3033)
Aspect: zebrafish anatomy
Further genes annotated only to more specific terms: 4514

Genes expressed here, continued:
- siral1: (Blastula:1k-cell, RNA in situ); (Cleavage:4-cell, RNA in situ); 32 more
- ssr4: (Pharyngula:Prim-25, RNA in situ); (Pharyngula:Prim-15, RNA in situ)
- fbxl15: (Gastrula:Germ-ring, RNA in situ); (Blastula:Sphere, RNA in situ) PMID:21572392; 36 more
- gpr84: (Larval:Day 6, RT-PCR) PMID:24704214; (Hatching:Long-pec, RNA in situ) PMID:24704214; 14 more
- pskh1: (Segmentation:20-25 somites, RNA in situ); (Segmentation:14-19 somites, RNA in situ); 32 more
- pon3.1: (Blastula:1k-cell, RNA in situ); (Segmentation:10-13 somites, RNA in situ); 33 more
- klc4: (Pharyngula:Prim-5, RT-PCR) PMID:36222498; (Segmentation:14-19 somites, RT-PCR) PMID:36222498; 4 more
- cart3: (Hatching:Long-pec, RT-PCR) PMID:22700585
- med29: (Segmentation:5-9 somites, RNA in situ); (Segmentation:26+ somites, RNA in situ); 32 more
- wnt7bb: (Blastula:Sphere, RT-PCR) PMID:21911385; (Gastrula:Shield, RT-PCR) PMID:21911385; 2 more
- dre-mir-430b-10: (Segmentation:5-9 somites, northern) PMID:18384379; (Blastula:Dome, northern) PMID:17703193; 1 more
- crispld2: (Larval:Protruding-mouth, RT-PCR) PMID:22887593; (Segmentation:14-19 somites, RNA in situ) PMID:22887593; 10 more
- lypla1: (Segmentation:5-9 somites, RNA in situ); (Blastula:128-cell, RNA in situ); 32 more
- pycard: (Larval:Days 7-13, RT-PCR) PMID:19699229; (Juvenile:Days 45-89, RT-PCR) PMID:19699229; 29 more
- agr2: (Larval:Protruding-mouth, RT-PCR) PMID:17175205; (Pharyngula:High-pec, RT-PCR) PMID:17175205; 15 more
- dsg2.1: (Segmentation:5-9 somites, RT-PCR) PMID:22235774; (Cleavage:32-cell, RT-PCR) PMID:22235774; 34 more
- wdr43: (Blastula:30%-epiboly, RNA in situ) PMID:24497835; (Hatching:Long-pec, RT-PCR) PMID:24497835; 6 more
- cry4: (Cleavage:32-cell, RT-PCR) PMID:27614751; (Blastula:Sphere, RT-PCR) PMID:27614751; 32 more
- ctnnbl1: (Hatching:Pec-fin, RNA in situ); (Cleavage:2-cell, RNA in situ); 32 more
- actr2b: (Cleavage:2-cell, RNA in situ); (Segmentation:26+ somites, RNA in situ); 32 more
- stim1a: (Larval:Day 5, RT-PCR) PMID:32455839; (Larval:Day 5, RT-PCR) PMID:32867296
- prmt5: (Segmentation:14-19 somites, western) PMID:22016767; (Cleavage:2-cell, RNA in situ) PMID:22016767
- s100a10b: (Pharyngula:Prim-5, RT-PCR) PMID:31546038; (Hatching:Long-pec, RT-PCR) PMID:31546038; 1 more
- stk25b: (Gastrula:75%-epiboly, RNA in situ); (Hatching:Pec-fin, RNA in situ); 33 more
- rbpms: (Hatching:Long-pec, RT-PCR) PMID:29975683; (Pharyngula:Prim-5, RT-PCR) PMID:29975683; 8 more
- raph1b: (Gastrula:50%-epiboly, RNA in situ); (Gastrula:Shield, RNA in situ); 4 more
- plg: (Larval:Protruding-mouth, RT-PCR) PMID:16631158; (Larval:Protruding-mouth, RNA in situ) PMID:33088589; 2 more
- nkx2-1: (Pharyngula:Prim-15, RT-PCR) PMID:21555593
- nes: (Larval:Days 14-20, RT-PCR) PMID:39388214; (Larval:Day 6, RT-PCR) PMID:37474883; 7 more
- mt2: (Larval:Protruding-mouth, RT-PCR) PMID:18214934; (Larval:Protruding-mouth, RT-PCR) PMID:15276328; 64 more
- igfbp7: (Segmentation:10-13 somites, RT-PCR) PMID:19542015; (Gastrula:Bud, RT-PCR) PMID:19542015; 19 more
- col7a1: (Hatching:Long-pec, RT-PCR) PMID:21191402; (Pharyngula:Prim-15, RT-PCR) PMID:21191402; 8 more
- grb2a: (Pharyngula:Prim-5, RNA in situ) PMID:33677657
- duox: (Pharyngula:Prim-5, RT-PCR) PMID:26662995; (Larval:Day 5, RT-PCR) PMID:30266295; 5 more
- nphp4: (Gastrula:75%-epiboly, RT-PCR) PMID:22550138; (Cleavage:4-cell, RNA in situ) PMID:22550138; 14 more
- nomo: (Blastula:Dome, RNA in situ) PMID:30539698; (Zygote:1-cell, RNA in situ) PMID:30539698
- fzd7a: (Segmentation:5-9 somites, RNA in situ); (Gastrula:90%-epiboly, RNA in situ); 15 more
- ripply1: (Segmentation:14-19 somites, expression assay) PMID:25417113; (Segmentation:10-13 somites, RT-PCR)
- ssbp1: (Blastula:30%-epiboly, RNA in situ); (Hatching:Pec-fin, RNA in situ); 32 more
- cnga4: (Larval:Day 4, RNA-seq) PMID:38271330
- kdm6al: (Pharyngula:Prim-15, RT-PCR) PMID:28372944
- slc25a25a (solute carrier family 25 member 25a): (Larval:Day 6, RT-PCR) PMID:35269817
- cbx8b: (Pharyngula:Prim-5, RT-PCR) PMID:32230868; (Hatching:Long-pec, RT-PCR) PMID:32230868; 8 more
- ehd3: (Larval:Protruding-mouth, RT-PCR) PMID:39081296
- ctnna1: (Blastula:High, RNA in situ); (Cleavage:32-cell, RNA in situ); 32 more
- nanp: (Blastula:Sphere, RNA in situ); (Zygote:1-cell, RNA in situ); 32 more
- pitpnb: (Pharyngula:Prim-5, RT-PCR) PMID:20545905; (Larval:Protruding-mouth, RT-PCR) PMID:20545905; 3 more
- pde6ha: (Larval:Day 4, RT-PCR) PMID:29449560; (Larval:Protruding-mouth, RT-PCR) PMID:33105605; 2 more
- adgre19: (Hatching:Pec-fin, RT-PCR) PMID:25715737; (Pharyngula:Prim-15, RT-PCR) PMID:25715737; 10 more
- plekhg4 (pleckstrin homology and RhoGEF domain containing G4): (Gastrula:Germ-ring, RNA in situ); (Gastrula:Bud, RNA in situ); 4 more
- wnt4b: (Blastula:Sphere, RT-PCR) PMID:21911385; (Pharyngula:Prim-5, RT-PCR) PMID:21911385; 4 more
- hmbsa: (Gastrula:75%-epiboly, RT-PCR) PMID:16889661
- galnt18a (UDP-N-acetyl-alpha-D-galactosamine:polypeptide N-acetylgalactosaminyltransferase 18a): (Segmentation:5-9 somites, RT-PCR) PMID:25026003; (Zygote:1-cell, RT-PCR) PMID:25026003; 13 more
- ada: (Adult, RT-PCR) PMID:26769247; (Larval:Day 4, RT-PCR) PMID:18515656; 10 more
- irgf4: (Pharyngula:Prim-5, RT-PCR) PMID:19779068
- aqp1a.1: (Larval:Protruding-mouth, RT-PCR) PMID:26287615; (Larval:Protruding-mouth, RT-PCR) PMID:20739606; 2 more
- fam3c: (Hatching:Long-pec, RNA in situ); (Pharyngula:Prim-25, RNA in situ); 5 more
- hesx1: (Segmentation:1-4 somites, RT-PCR) PMID:20463883; (Gastrula:Bud, RT-PCR) PMID:20463883; 3 more
- irf8: (Hatching:Long-pec, RNA-seq) PMID:32832870; (Pharyngula:Prim-15, RNA-seq) PMID:32832870
- rabep1: (Hatching:Long-pec, RT-PCR) PMID:18364699; (Pharyngula:Prim-5, RT-PCR) PMID:18364699
- tgm2l: (Larval:Day 4, RT-PCR) PMID:21809079; (Larval:Days 7-13, RT-PCR) PMID:21809079; 1 more
- gabra1 (gamma-aminobutyric acid type A receptor subunit alpha1): (Cleavage:8-cell, RT-PCR) PMID:31582559; (Pharyngula:Prim-5, RT-PCR) PMID:31582559; 20 more
- polb: (Cleavage:16-cell, northern) PMID:21172930; (Gastrula:Shield, RT-PCR) PMID:21172930; 11 more
- c3a.4: (Hatching:Pec-fin, RT-PCR) PMID:24926798; (Larval:Days 14-20, RT-PCR) PMID:24926798; 12 more
- camk2d1: (Hatching:Long-pec, RT-PCR) PMID:25047640
- mt-tf: (Pharyngula:Prim-5, expression assay) PMID:29486245
- tgfbi: (Adult, RT-PCR) PMID:16882884; (Adult, RT-PCR) PMID:16631158; 1 more
- hjv: (Pharyngula:Prim-5, RT-PCR) PMID:21113736; (Larval:Day 6, RT-PCR) PMID:21113736
- rag1: (Segmentation:10-13 somites, RT-PCR) PMID:18214934; (Segmentation:14-19 somites, RT-PCR) PMID:18214934; 37 more
- casp20: (Larval:Day 4, RT-PCR) PMID:29791492; (Gastrula:Shield, RT-PCR) PMID:29791492; 4 more
- si:dkey-15j16.3: (Cleavage:4-cell, RNA in situ); (Zygote:1-cell, RNA in situ); 32 more
- adcy1b: (Hatching:Long-pec, RT-PCR) PMID:30618614
- ddx18 (DEAD-box helicase 18): (Segmentation:26+ somites, RT-PCR) PMID:23615277; (Segmentation:20-25 somites, RNA in situ) PMID:21653321; 2 more
- st6galnac1.2: (Hatching:Pec-fin, RNA in situ); (Cleavage:2-cell, RNA in situ); 32 more
- adgre5b.2: (Gastrula:Bud, RT-PCR) PMID:25715737; (Segmentation:20-25 somites, RT-PCR) PMID:25715737; 37 more
- tm4sf5: (Pharyngula:High-pec, RT-PCR) PMID:24897542; (Segmentation:14-19 somites, RNA in situ) PMID:24897542; 16 more
- spring1: (Blastula:Sphere, RNA in situ); (Cleavage:16-cell, RNA in situ); 32 more
- dacha: (Pharyngula:Prim-15, RT-PCR) PMID:33449448
- st3gal7: (Larval:Day 4, RT-PCR) PMID:19542236; (Pharyngula:Prim-5, RT-PCR) PMID:19542236; 3 more
- ventx: (Blastula:High, RNA in situ) PMID:18246063; (Gastrula:90%-epiboly, RNA in situ) PMID:21967637; 12 more
- nrg1: (Gastrula:Bud, RT-PCR) PMID:18599505; (Segmentation:14-19 somites, RT-PCR) PMID:18599505; 11 more
- sult1st1: (Larval:Days 7-13, RT-PCR) PMID:16045754; (Larval:Day 4, RT-PCR) PMID:16045754; 21 more
- mmp30: (Larval:Day 5, RT-PCR) PMID:38891786
- cldn5b: (Pharyngula:Prim-5, RT-PCR) PMID:41488008; (Segmentation:20-25 somites, RT-PCR) PMID:41488008; 3 more
- extl3: (Cleavage:4-cell, RNA in situ) PMID:15603738; (Segmentation:5-9 somites, RNA in situ) PMID:15603738; 1 more
- spc24 (SPC24 component of NDC80 kinetochore complex): (Blastula:128-cell, RNA in situ); (Blastula:30%-epiboly, RNA in situ); 32 more
- polr2h: (Pharyngula:Prim-5, RNA in situ); (Gastrula:50%-epiboly, RNA in situ); 32 more
- ticam1: (Cleavage:64-cell, RT-PCR) PMID:16552074; (Blastula:1k-cell, RT-PCR) PMID:16552074; 57 more
- flrt2: (Pharyngula:Prim-5, RT-PCR) PMID:37259881
- oaz2b: (Gastrula:75%-epiboly, RT-PCR) PMID:17049757; (Gastrula:50%-epiboly, RT-PCR) PMID:17049757; 34 more
- cln3: (Blastula:30%-epiboly, RNA in situ); (Blastula:128-cell, RNA in situ); 38 more
- ihha: (Pharyngula:Prim-5, RT-PCR) PMID:17318658; (Segmentation:1-4 somites, RT-PCR) PMID:17318658; 5 more
- klhdc3: (Segmentation:26+ somites, RNA in situ); (Blastula:Dome, RNA in situ); 32 more
- itga6a: (Larval:Day 6, RT-PCR) PMID:21191402
- mir19d (microRNA 19d): (Hatching:Long-pec, RT-PCR) PMID:27805004; (Segmentation:5-9 somites, expression assay) PMID:23975936; 6 more
- chrna5: (Adult, RT-PCR) PMID:26528153; (Larval:Day 5, RT-PCR) PMID:32209227; 2 more
- casp10: (Pharyngula:Prim-5, RT-PCR) PMID:29791492; (Blastula:Dome, RT-PCR) PMID:29791492; 19 more
- atf2: (Larval:Day 5, RT-PCR) PMID:39347412; (Larval:Day 5, RT-PCR) PMID:37065761
- bloc1s6 (biogenesis of lysosomal organelles complex 1 subunit 6): (Adult, RT-PCR) PMID:23639161
- zbtb2b (zinc finger and BTB domain containing 2b): (Segmentation:5-9 somites, RNA in situ); (Pharyngula:High-pec, RNA in situ); 3 more
- dlx2b: (Pharyngula:Prim-15, RT-PCR) PMID:36184733; (Hatching:Long-pec, RT-PCR) PMID:29178643; 4 more
- rgn: (Larval:Protruding-mouth, RT-PCR) PMID:18470470; (Hatching:Long-pec, RT-PCR) PMID:18470470; 4 more
- mcm6: (Blastula:30%-epiboly, RNA in situ) PMID:25485507; (Hatching:Long-pec, RT-PCR) PMID:25485507; 41 more
- gja9b: (Pharyngula:Prim-25, RNA in situ); (Segmentation:1-4 somites, RNA in situ); 32 more
- slc12a3: (Hatching:Long-pec, RT-PCR) PMID:27754889
- il23a: (Larval:Day 6, RT-PCR) PMID:22563081
- ddx56: (Gastrula:90%-epiboly, RNA in situ); (Gastrula:75%-epiboly, RNA in situ); 32 more
- cep89 (centrosomal protein 89): (Cleavage:4-cell, RNA in situ); (Pharyngula:Prim-25, RNA in situ); 32 more
- foxi3a: (Larval:Protruding-mouth, RT-PCR) PMID:21104292; (Pharyngula:Prim-5, RT-PCR) PMID:23665588; 1 more
- fto: (Pharyngula:Prim-5, RT-PCR) PMID:26963759; (Hatching:Long-pec, western) PMID:24503721; 2 more
- spegb: (Larval:Days 7-13, RT-PCR) PMID:35293586
- gsta.1: (Larval:Day 4, mass spec) PMID:29361160; (Pharyngula:Prim-5, mass spec) PMID:29361160; 25 more
- grem1a: (Segmentation:14-19 somites, RT-PCR) PMID:15749084; (Blastula:Sphere, RT-PCR) PMID:15749084; 11 more
- nlrp12l: (Larval:Day 4, RT-PCR) PMID:31348603; (Juvenile:Days 30-44, RT-PCR) PMID:31348603; 1 more
- asic4a (acid sensing ion channel subunit family member 4a): (Adult, RT-PCR) PMID:23943873
- llph: (Segmentation:1-4 somites, RNA in situ); (Gastrula:75%-epiboly, RNA in situ); 7 more
- ercc1: (Larval:Day 4, RT-PCR) PMID:33514542
- vps36: (Segmentation:1-4 somites, RNA in situ); (Cleavage:4-cell, RNA in situ); 32 more
- snx16: (Blastula:128-cell, RNA in situ); (Cleavage:16-cell, RNA in situ); 32 more
- cldne: (Segmentation:20-25 somites, RT-PCR) PMID:19442542
- chrnb3b: (Larval:Day 5, RT-PCR) PMID:17416673; (Larval:Day 5, RT-PCR) PMID:32209227; 1 more
- pdap1a: (Larval:Day 5, RNA-seq) PMID:40649845
- taf12: (Blastula:High, RNA in situ); (Segmentation:20-25 somites, RNA in situ); 32 more
- syn2b: (Gastrula:Shield, RT-PCR) PMID:25239370; (Segmentation:20-25 somites, RT-PCR) PMID:25239370; 23 more
- meis1b: (Pharyngula:Prim-5, RT-PCR) PMID:23554940
- dtnba: (Pharyngula:Prim-5, RT-PCR) PMID:18042440; (Segmentation:20-25 somites, RT-PCR) PMID:18042440; 10 more
- tp53i11b: (Larval:Protruding-mouth, RT-PCR) PMID:31492028
- bach2a: (Gastrula:Shield, RNA in situ) PMID:26992035; (Cleavage:2-cell, RNA in situ) PMID:26992035; 3 more
- sh3glb1a (SH3-domain GRB2-like endophilin B1a): (Cleavage:2-cell, RNA in situ); (Pharyngula:Prim-5, RNA in situ); 32 more
- h2ax: (Pharyngula:Prim-5, western) PMID:22863007; (Larval:Day 5, RT-PCR) PMID:17416673; 10 more
- tmem88a (transmembrane protein 88 a): (Gastrula:Bud, RT-PCR) PMID:23903195; (Segmentation:5-9 somites, RT-PCR) PMID:23903195
- foxp2: (Gastrula:Bud, RNA in situ) PMID:16028276; (Larval:Protruding-mouth, RT-PCR) PMID:22937139; 1 more
- mamdc2b: (Blastula:High, RT-PCR) PMID:32574800; (Blastula:256-cell, RT-PCR) PMID:32574800; 6 more
- gcgb: (Larval:Days 7-13, RT-PCR) PMID:35367205; (Larval:Days 7-13, RT-PCR) PMID:26446275; 2 more
- ndufaf6: (Adult, RT-PCR) PMID:21575170
- dmrt3a: (Gastrula:Shield, RT-PCR) PMID:18282142; (Blastula:Oblong, RT-PCR) PMID:18282142; 28 more
- rnd2: (Larval:Day 5, RNA-seq) PMID:40217412
- mapkbp1: (Gastrula:75%-epiboly, RT-PCR) PMID:28089251; (Blastula:Sphere, RT-PCR) PMID:28089251; 33 more
- atp6v0b (ATPase H+ transporting V0 subunit b): (Hatching:Long-pec, RT-PCR) PMID:18479681; (Pharyngula:Prim-5, RT-PCR) PMID:18479681
- gap43 (growth associated protein 43): (Adult, RT-PCR) PMID:21575170; (Larval:Day 6, RT-PCR) PMID:39456733; 2 more
- trap1: (Larval:Day 4, western) PMID:33934112; (Larval:Day 4, western) PMID:32320652; 5 more
- zgc:63587: (Larval:Day 4, RNA-seq) PMID:35460543
- npl: (Zygote:1-cell, RNA in situ) PMID:30568043
- entpd1: (Larval:Days 7-13, RT-PCR) PMID:22995533; (Adult, RT-PCR) PMID:16806813; 1 more
- ldb2a: (Gastrula:Shield, RNA in situ) PMID:9507128; (Blastula:512-cell, RNA in situ) PMID:25665164; 2 more
- cyb5b: (Blastula:128-cell, RNA in situ); (Pharyngula:Prim-5, RNA in situ); 32 more
- pitpnbl: (Larval:Protruding-mouth, RT-PCR) PMID:20545905; (Adult, RT-PCR) PMID:20545905; 3 more
- syt16: (Larval:Protruding-mouth, RT-PCR) PMID:41053757
- slc39a9: (Segmentation:26+ somites, RT-PCR) PMID:21596156; (Blastula:128-cell, RT-PCR) PMID:21596156; 70 more
- vwf: (Gastrula:75%-epiboly, RT-PCR) PMID:23049555; (Larval:Day 4, RT-PCR) PMID:23049555; 12 more
- mir1-1: (Segmentation:26+ somites, northern) PMID:20236986; (Segmentation:14-19 somites, northern) PMID:20236986; 6 more
- hes1: (Hatching:Long-pec, RT-PCR) PMID:41327404; (Hatching:Long-pec, RT-PCR) PMID:26429889; 4 more
- xylt1: (Segmentation:20-25 somites, RT-PCR) PMID:21901110; (Gastrula:Germ-ring, RT-PCR) PMID:21901110; 21 more
- pofut3: (Cleavage:16-cell, RT-PCR) PMID:21425872; (Segmentation:10-13 somites, RT-PCR) PMID:21425872; 3 more
- slc16a9b (solute carrier family 16 member 9b): (Pharyngula:Prim-5, RT-PCR) PMID:22253472
- suds3: (Zygote:1-cell, RNA in situ); (Segmentation:14-19 somites, RNA in situ); 32 more
- htra1a: (Cleavage:64-cell, RNA in situ); (Cleavage:2-cell, RNA in situ); 43 more
- cyb561d2: (Gastrula:Shield, RNA in situ); (Cleavage:16-cell, RNA in situ); 32 more
- metap1: (Segmentation:5-9 somites, RNA in situ) PMID:21937698; (Segmentation:14-19 somites, RNA in situ) PMID:21937698; 9 more
- sb:cb188: (Gastrula:75%-epiboly, RNA in situ); (Gastrula:90%-epiboly, RNA in situ); 4 more
- ndst2b: (Cleavage:2-cell, RNA in situ) PMID:25767878
- tbc1d10ab: (Pharyngula:Prim-5, RNA in situ) PMID:34843939; (Segmentation:10-13 somites, RNA in situ) PMID:34843939
- mycb: (Pharyngula:Prim-15, RT-PCR) PMID:29225165; (Larval:Protruding-mouth, RNA in situ) PMID:26511037
- amer2: (Gastrula:Bud, RT-PCR) PMID:31290212; (Segmentation:5-9 somites, RT-PCR) PMID:31290212; 7 more
- slc15a2: (Pharyngula:Prim-5, RT-PCR) PMID:16317081; (Larval:Day 6, RT-PCR) PMID:16317081; 10 more
- rrs1: (Pharyngula:Prim-15, RT-PCR) PMID:29225165
- selp: (Segmentation:20-25 somites, RT-PCR) PMID:21151460; (Segmentation:5-9 somites, RT-PCR) PMID:21151460; 36 more
- eda: (Hatching:Long-pec, RT-PCR) PMID:29178643
- adh8a: (Adult, RT-PCR) PMID:16631158; (Larval:Protruding-mouth, RT-PCR) PMID:24594943; 4 more
- gck: (Larval:Day 4, RT-PCR) PMID:25609020; (Pharyngula:Prim-5, RT-PCR) PMID:26963759; 5 more
- ppib: (Hatching:Long-pec, RNA in situ); (Pharyngula:High-pec, RNA in situ)
- adora2ab: (Adult, RT-PCR) PMID:26769247
- igiv1s5: (Larval:Days 14-20, RT-PCR) PMID:15935159; (Juvenile:Days 30-44, RT-PCR) PMID:15935159
- loxl3b: (Pharyngula:Prim-25, RNA in situ); (Pharyngula:Prim-5, RT-PCR) PMID:21244857; 17 more
- c5: (Larval:Protruding-mouth, RT-PCR) PMID:32973200
- pax7b: (Larval:Days 7-13, RT-PCR) PMID:23705022; (Hatching:Long-pec, RT-PCR) PMID:34435397; 1 more
- scp2a: (Larval:Day 5, RT-PCR) PMID:41783558; (Larval:Protruding-mouth, RT-PCR) PMID:41783558; 4 more
- smc1b: (Hatching:Long-pec, expression assay) PMID:27142762
- frg1: (Gastrula:50%-epiboly, RNA in situ); (Pharyngula:Prim-25, RNA in situ); 32 more
- cfb: (Segmentation:5-9 somites, RT-PCR) PMID:18657447; (Larval:Days 7-13, RT-PCR) PMID:36948605; 40 more
- ly6pge: (Blastula:128-cell, RNA in situ) PMID:29196253; (Blastula:High, RNA in situ) PMID:29196253; 15 more
- tbx22: (Juvenile:Days 30-44, RT-PCR) PMID:19418442; (Pharyngula:Prim-5, RT-PCR); 6 more
- irag2: (Pharyngula:Prim-5, western) PMID:22542100
- syn1: (Larval:Days 7-13, RT-PCR) PMID:25239370; (Gastrula:50%-epiboly, RT-PCR) PMID:25239370; 23 more
- rhobtb2a: (Adult, RT-PCR) PMID:15894457
- limd1b: (Gastrula:75%-epiboly, RNA in situ); (Gastrula:Germ-ring, RNA in situ); 32 more
- im:7158804: (Segmentation:5-9 somites, RNA in situ); (Blastula:256-cell, RNA in situ); 32 more
- eaf2: (Segmentation:26+ somites, RNA in situ) PMID:23364330; (Segmentation:14-19 somites, RNA in situ) PMID:23364330; 7 more
- irgf1: (Hatching:Long-pec, RT-PCR) PMID:19779068; (Pharyngula:Prim-5, RT-PCR) PMID:19779068; 1 more
- puf60a: (Segmentation:5-9 somites, RNA in situ)
- stx11b.2: (Blastula:512-cell, RNA in situ); (Cleavage:32-cell, RNA in situ); 32 more
- arnt: (Pharyngula:Prim-5, RT-PCR) PMID:16306231; (Segmentation:1-4 somites, RNA in situ) PMID:37039097; 5 more
- fbn2: (Hatching:Long-pec, RT-PCR) PMID:42025244; (Larval:Protruding-mouth, RT-PCR) PMID:42025244; 3 more
- pip4p1b: (Larval:Day 5, RT-PCR) PMID:38168055
- abcb7: (Gastrula:50%-epiboly, RNA in situ); (Blastula:Dome, RNA in situ); 32 more
- agxtb: (Hatching:Long-pec, RT-PCR) PMID:25756310
- adgrl1b: (Hatching:Pec-fin, RT-PCR) PMID:25715737; (Blastula:High, RT-PCR) PMID:25715737; 37 more
- erlin1: (Blastula:30%-epiboly, RNA in situ); (Cleavage:64-cell, RNA in situ); 32 more
- cox15 (cytochrome c oxidase assembly factor COX15): (Pharyngula:High-pec, RNA in situ); (Blastula:128-cell, RNA in situ); 33 more
- cyp1c1: (Larval:Day 6, RT-PCR) PMID:17686920; (Larval:Protruding-mouth, RT-PCR) PMID:21504756; 45 more
- sez6l2: (Pharyngula:High-pec, RT-PCR) PMID:22566537; (Hatching:Long-pec, RT-PCR) PMID:22566537; 3 more
- ebf2: (Segmentation:5-9 somites, RNA in situ) PMID:21061380
- rps27.2 (ribosomal protein S27, isoform 2): (Hatching:Long-pec, RT-PCR) PMID:31307377
- wfikkn1: (Blastula:Oblong, RNA in situ); (Blastula:Dome, RNA in situ); 39 more
- pln2: (Larval:Protruding-mouth, RT-PCR) PMID:36273660
- tnfrsf11b: (Larval:Day 5, RT-PCR) PMID:32044718; (Larval:Days 7-13, RT-PCR) PMID:35863613; 1 more
- scg2b: (Larval:Day 5, RT-PCR) PMID:29757409; (Pharyngula:Prim-25, RT-PCR) PMID:29757409; 6 more
- s1pr1: (Hatching:Pec-fin, RT-PCR) PMID:23229546; (Larval:Day 6, RT-PCR) PMID:23229546; 38 more
- lpar2b: (Segmentation:10-13 somites, RNA in situ) PMID:27883058; (Larval:Day 4, RT-PCR) PMID:29479307; 6 more
- hist1h4l: (Blastula:128-cell, RT-PCR) PMID:17490614; (Blastula:Sphere, RT-PCR) PMID:17490614
- inpp5ka (inositol polyphosphate-5-phosphatase Ka): (Pharyngula:Prim-15, RT-PCR) PMID:28190459; (Pharyngula:Prim-5, RT-PCR) PMID:37184573; 10 more
- lats2: (Segmentation:1-4 somites, RNA in situ) PMID:19842174; (Blastula:30%-epiboly, RNA in situ) PMID:19842174; 15 more
- cav2: (Larval:Day 5, RT-PCR) PMID:36827861; (Adult, RT-PCR) PMID:32733088; 1 more
- mthfd2l: (Blastula:30%-epiboly, RT-PCR) PMID:22480165; (Blastula:Oblong, RT-PCR) PMID:22480165; 31 more
- im:7153480: (Segmentation:1-4 somites, RNA in situ); (Gastrula:Bud, RNA in situ); 32 more
- lsm8: (Larval:Protruding-mouth, RT-PCR) PMID:17416673; (Larval:Day 5, RT-PCR) PMID:17416673
- itgb1b (integrin subunit beta 1b): (Segmentation:26+ somites, RT-PCR) PMID:16787535; (Gastrula:75%-epiboly, western) PMID:31371827; 47 more
- fpgs: (Gastrula:Shield, RT-PCR) PMID:38324257; (Segmentation:5-9 somites, RT-PCR) PMID:38324257; 5 more
- gabrb3: (Hatching:Long-pec, RT-PCR) PMID:34083748; (Larval:Protruding-mouth, RT-PCR) PMID:34083748; 3 more
- cremb: (Gastrula:50%-epiboly, RNA in situ); (Cleavage:4-cell, RNA in situ); 32 more
- hpse: (Adult, RT-PCR) PMID:33377648
- mov10b.2: (Larval:Protruding-mouth, RT-PCR) PMID:35886872
- vps33a: (Adult, RT-PCR) PMID:23639161
- gal: (Segmentation:26+ somites, RNA in situ) PMID:22522977; (Larval:Day 5, RT-PCR) PMID:22522977; 23 more
- galnt1: (Segmentation:1-4 somites, RT-PCR) PMID:25026003; (Segmentation:14-19 somites, RT-PCR) PMID:25026003; 23 more
- prelid3b: (Blastula:Sphere, RT-PCR) PMID:17490614; (Blastula:128-cell, RT-PCR) PMID:17490614
- kdrl (kinase insert domain receptor like): (Blastula:30%-epiboly, RT-PCR) PMID:20086248; (Gastrula:50%-epiboly, RT-PCR) PMID:20086248; 54 more
- hmgn1a: (Larval:Day 5, RT-PCR) PMID:26593130
- ctdnep1b (CTD nuclear envelope phosphatase 1b): (Segmentation:26+ somites, RNA in situ); (Blastula:Dome, RNA in situ); 32 more
- npffr1l3: (Gastrula:90%-epiboly, RT-PCR) PMID:20226824; (Larval:Days 14-20, RT-PCR) PMID:20226824; 30 more
- rpa2: (Pharyngula:Prim-15, RNA in situ); (Cleavage:64-cell, RNA in situ); 32 more
- ackr3b: (Larval:Day 4, RT-PCR) PMID:31156639; (Larval:Days 7-13, RT-PCR) PMID:31156639; 28 more
- ednrbb: (Larval:Protruding-mouth, RT-PCR) PMID:35874825; (Larval:Day 5, RT-PCR) PMID:35874825; 4 more
- drll.2 (draculin-like, tandem duplicate 2): (Segmentation:1-4 somites, RT-PCR) PMID:25051985; (Pharyngula:Prim-5, RT-PCR) PMID:25051985; 7 more
- gtf2e2: (Gastrula:90%-epiboly, RNA in situ); (Hatching:Long-pec, RNA in situ); 15 more
- adra1aa: (Larval:Day 5, RT-PCR) PMID:32209227
- illr4: (Segmentation:26+ somites, RT-PCR) PMID:25139857
- tmem187: (Larval:Day 5, RT-PCR) PMID:41824385; (Segmentation:5-9 somites, RT-PCR) PMID:41824385; 3 more
- cnpy2: (Cleavage:8-cell, RNA in situ) PMID:16488878; (Segmentation:14-19 somites, RNA in situ) PMID:16488878
- pik3r4: (Cleavage:32-cell, RT-PCR) PMID:27882921; (Blastula:High, RT-PCR) PMID:27882921; 31 more
- gucy1a1: (Adult, RT-PCR) PMID:33716783
- gabrb2a: (Gastrula:Bud, RT-PCR) PMID:25733401; (Larval:Protruding-mouth, RT-PCR) PMID:33979209; 5 more
- gng5: (Cleavage:4-cell, RT-PCR) PMID:19786091; (Segmentation:20-25 somites, RT-PCR) PMID:19786091; 4 more
- sod1: (Gastrula:Shield, RNA in situ) PMID:32702011; (Gastrula:Bud, RT-PCR) PMID:41797481; 22 more
- si:dkeyp-118h3.6: (Gastrula:75%-epiboly, RNA in situ); (Pharyngula:Prim-15, RNA in situ); 32 more
- ptf1a: (Pharyngula:Prim-15, RT-PCR) PMID:33449448
- serpinh1b: (Larval:Day 5, RT-PCR) PMID:22465374; (Larval:Protruding-mouth, RT-PCR) PMID:21468032
- veph1: (Segmentation:20-25 somites, RNA in situ); (Pharyngula:Prim-5, RNA in situ); 1 more
- rasa1a: (Gastrula:50%-epiboly, RT-PCR) PMID:25869932; (Juvenile:Days 30-44, RT-PCR) PMID:25869932; 33 more
- cln6a: (Blastula:1k-cell, RNA in situ); (Segmentation:26+ somites, RNA in situ); 32 more
- nr5a1b: (Cleavage:2-cell, RT-PCR) PMID:15725073; (Blastula:512-cell, RT-PCR) PMID:15725073; 35 more
- lgals2a: (Segmentation:5-9 somites, RT-PCR) PMID:14693912; (Pharyngula:Prim-25, RT-PCR) PMID:14693912; 12 more
- kcnj21: (Segmentation:5-9 somites, RNA in situ) PMID:34558132
- metrn: (Gastrula:Shield, RNA in situ)
- pax6b: (Pharyngula:Prim-15, RT-PCR) PMID:33449448; (Larval:Days 7-13, RT-PCR) PMID:35367205; 1 more
- myh10: (Cleavage:32-cell, RNA in situ); (Larval:Day 4, western) PMID:39503257; 73 more
- hdac8: (Pharyngula:Prim-25, RT-PCR) PMID:30246374; (Blastula:30%-epiboly, RT-PCR) PMID:30239720; 15 more
- mmp9: (Blastula:512-cell, RT-PCR) PMID:16815100; (Gastrula:90%-epiboly, RT-PCR) PMID:16815100; 112 more
- fance: (Pharyngula:Prim-5, RT-PCR) PMID:19101574; (Larval:Day 5, RT-PCR) PMID:19101574; 44 more
- terf2: (Blastula:30%-epiboly, RNA in situ); (Gastrula:75%-epiboly, RNA in situ); 35 more
- twist1b: (Gastrula:90%-epiboly, RT-PCR) PMID:19565261; (Hatching:Long-pec, RT-PCR) PMID:19565261; 25 more
- slc38a4: (Gastrula:Germ-ring, RNA in situ); (Gastrula:50%-epiboly, RNA in situ); 32 more
- gpc5b: (Segmentation:14-19 somites, RT-PCR) PMID:24244720; (Gastrula:Germ-ring, RT-PCR) PMID:24244720; 26 more
- cbln13: (Larval:Days 7-13, RT-PCR) PMID:28132765; (Hatching:Long-pec, RT-PCR) PMID:21683091
- ap3s1: (Cleavage:8-cell, RNA in situ); (Gastrula:Germ-ring, RNA in situ); 33 more
- icn2: (Gastrula:Bud, RT-PCR) PMID:31546038; (Hatching:Long-pec, RT-PCR) PMID:30618614; 3 more
- tp53inp1: (Gastrula:50%-epiboly, RNA in situ) PMID:25867923; (Larval:Day 5, RT-PCR) PMID:26963759; 3 more
- itga6b: (Larval:Day 6, RT-PCR) PMID:40784650
- ppp4cb (protein phosphatase 4, catalytic subunit b): (Gastrula:75%-epiboly, RNA in situ) PMID:22595677; (Blastula:Sphere, RNA in situ) PMID:22595677; 2 more
- adgrb3: (Blastula:High, RT-PCR) PMID:25715737; (Segmentation:26+ somites, RT-PCR) PMID:25715737; 37 more
- k23: (Blastula:30%-epiboly, RT-PCR) PMID:18654838; (Blastula:Oblong, RT-PCR) PMID:18654838; 35 more
- ighv1-1: (Pharyngula:Prim-5, RT-PCR) PMID:36291730
- eif4a1b: (Larval:Protruding-mouth, RT-PCR) PMID:21468032
- dgcr8: (Blastula:Oblong, RNA in situ); (Blastula:Dome, RNA in situ); 39 more
- ostf1: (Segmentation:20-25 somites, RNA in situ); (Gastrula:50%-epiboly, RNA in situ); 32 more
- flvcr1 (FLVCR choline and heme transporter 1): (Pharyngula:Prim-15, RT-PCR) PMID:25795718; (Pharyngula:Prim-5, RT-PCR) PMID:25795718; 16 more
- ifih1: (Larval:Day 4, RT-PCR) PMID:20728541; (Larval:Days 14-20, RT-PCR) PMID:20728541; 9 more
- fbxo32: (Hatching:Long-pec, immunohistochemistry) PMID:17992259; (Blastula:128-cell, immunohistochemistry) PMID:17992259; 51 more
- hbae4: (Segmentation:20-25 somites, RT-PCR) PMID:26847176; (Segmentation:20-25 somites, RT-PCR) PMID:21614507; 46 more
- en2b: (Pharyngula:Prim-5, RT-PCR) PMID:16733737; (Pharyngula:Prim-5, RT-PCR) PMID:36341978; 1 more
- etv6 (ETS variant transcription factor 6): (Zygote:1-cell, RNA in situ) PMID:25281506
- zgc:113372 (zgc:113372): (Blastula:Oblong, RNA in situ); (Blastula:1k-cell, RNA in situ); 32 more
- gnai3: (Larval:Protruding-mouth, western) PMID:19805292
- si:ch73-382f3.1: (Gastrula:Bud, RNA in situ); (Blastula:Oblong, RNA in situ); 32 more
- wu:cegs2517: (Segmentation:20-25 somites, RNA in situ); (Pharyngula:Prim-25, RNA in situ); 5 more
- zrsr2: (Larval:Day 5, RT-PCR) PMID:36142581; (Hatching:Long-pec, RT-PCR) PMID:36142581; 7 more
- wu:fj38f12: (Larval:Protruding-mouth, RT-PCR) PMID:18213387
- vac14: (Hatching:Long-pec, RNA in situ); (Segmentation:10-13 somites, RNA in situ); 32 more
- kcnk5a: (Larval:Day 5, RT-PCR) PMID:37009414
- esyt3: (Segmentation:1-4 somites, RNA in situ); (Gastrula:90%-epiboly, RNA in situ); 32 more
- tfa: (Larval:Protruding-mouth, RT-PCR) PMID:16631158; (Larval:Protruding-mouth, RT-PCR) PMID:22982668; 8 more
- ism1: (Segmentation:14-19 somites, RNA in situ) PMID:33367974; (Pharyngula:Prim-25, RT-PCR) PMID:19874420; 8 more
- emx1: (Segmentation:5-9 somites, RT-PCR) PMID:20674670; (Segmentation:1-4 somites, RT-PCR) PMID:32702011
- rpl29: (Cleavage:2-cell, RNA in situ); (Gastrula:Germ-ring, RNA in situ); 32 more
- map4l: (Pharyngula:Prim-25, RNA in situ) PMID:25323976
- pdgfba: (Adult, RT-PCR) PMID:32446740; (Hatching:Long-pec, western) PMID:33277595
- zgc:113294: (Blastula:1k-cell, RNA in situ); (Cleavage:16-cell, RNA in situ); 32 more
- adora2b: (Adult, RT-PCR) PMID:26769247
- nkl.4: (Pharyngula:High-pec, RT-PCR) PMID:25813149; (Larval:Days 21-29, RT-PCR) PMID:25813149; 12 more
- cav1: (Gastrula:75%-epiboly, RT-PCR) PMID:17148682; (Segmentation:5-9 somites, RT-PCR) PMID:17148682; 81 more
- psat1: (Pharyngula:Prim-15, RT-PCR) PMID:25714999
- bcl11aa: (Larval:Protruding-mouth, RT-PCR) PMID:26963759; (Larval:Day 5, RT-PCR) PMID:26963759; 1 more
- cga: (Larval:Day 4, RT-PCR) PMID:30951724; (Larval:Days 14-20, RT-PCR) PMID:29635430; 15 more
- zmiz2: (Segmentation:14-19 somites, RNA in situ) PMID:25912688; (Blastula:1k-cell, RNA in situ) PMID:25912688; 6 more
- cry3b: (Segmentation:10-13 somites, RT-PCR) PMID:27614751; (Cleavage:2-cell, RT-PCR) PMID:27614751; 35 more
- golga2 (golgin A2): (Larval:Day 5, RT-PCR) PMID:28546340
- polg: (Cleavage:64-cell, RT-PCR) PMID:22465854; (Larval:Protruding-mouth, RT-PCR) PMID:23516612; 23 more
- cdkl5: (Pharyngula:Prim-25, RT-PCR) PMID:26927518; (Cleavage:16-cell, RT-PCR) PMID:26927518; 56 more
- thraa: (Pharyngula:High-pec, western) PMID:26802880; (Larval:Day 4, RT-PCR) PMID:37600710; 142 more
- ece1: (Pharyngula:Prim-5, RNA in situ) PMID:28109039; (Pharyngula:Prim-5, RT-PCR) PMID:28109039; 2 more
- psmd9: (Pharyngula:Prim-5, RNA in situ); (Segmentation:5-9 somites, RNA in situ); 32 more
- gcgra: (Larval:Days 7-13, RT-PCR) PMID:26446275; (Adult, RT-PCR) PMID:26446275; 5 more
- mob1a: (Segmentation:1-4 somites, RT-PCR) PMID:19247963; (Cleavage:32-cell, RT-PCR) PMID:19247963; 38 more
- prss1: (Larval:Days 7-13, RNA in situ) PMID:29980668; (Larval:Days 7-13, RT-PCR) PMID:29980668; 7 more
- cdh24b: (Larval:Day 5, RNA-seq) PMID:35514229
- slc35d1b: (Blastula:Oblong, RNA in situ); (Blastula:128-cell, RNA in situ); 32 more
- glcci1a: (Segmentation:14-19 somites, RT-PCR) PMID:21949092; (Blastula:30%-epiboly, RT-PCR) PMID:21949092; 26 more
- atp5if1b: (Larval:Protruding-mouth, RT-PCR) PMID:23135403; (Pharyngula:Prim-5, RNA in situ) PMID:23135403
- nrf1: (Gastrula:50%-epiboly, RT-PCR) PMID:41797481
- tatdn1: (Cleavage:2-cell, RNA in situ) PMID:23187801; (Zygote:1-cell, RNA in situ) PMID:23187801
- her5: (Pharyngula:High-pec, RT-PCR) PMID:32220330; (Cleavage:4-cell, RT-PCR) PMID:15590746; 2 more
- mlxip (MLX interacting protein): (Larval:Days 14-20, RT-PCR) PMID:29448196; (Segmentation:14-19 somites, RNA in situ) PMID:32969791; 7 more
- mims2: (Zygote:1-cell, RNA in situ) PMID:30366982; (Segmentation:10-13 somites, RNA in situ) PMID:30366982; 2 more
- dtx1: (Gastrula:75%-epiboly, RNA in situ) PMID:26714454
- grb14: (Hatching:Long-pec, RT-PCR) PMID:28871129; (Larval:Day 5, RT-PCR) PMID:26963759; 2 more
